Organism: Homo sapiens
Source: Rat Genome Database disease ontology annotations
Evidence codes: HEP high-throughput expression pattern; IEP expression pattern; ISO sequence orthology

Genes annotated directly (9):
- AXIN2 (axin 2): IEP PMID:11809809
- CACNA1D (calcium voltage-gated channel subunit alpha1 D): HEP PMID:29079724
- CCND1 (cyclin D1): severity, IEP PMID:11375949
- CCND2 (cyclin D2): severity, IEP PMID:11375949
- CHKA (choline kinase alpha): IEP PMID:10363580
- IGF2BP1 (insulin like growth factor 2 mRNA binding protein 1): ISO PMID:26194191
- RAC1 (Rac family small GTPase 1): IEP PMID:12865273
- RBP4 (retinol binding protein 4): IEP PMID:25712946
- TET2 (tet methylcytosine dioxygenase 2): IEP PMID:29875879

Disease: colon adenoma
A colonic benign neoplasm that has material basis in epithelial tissue with glandular origin.
Identifier: DOID:0050912
Parent terms: is a colonic benign neoplasm; is a adenoma
